# lung alveolus development

Organism: Gallus gallus
Source: Gene Ontology annotations
Aspect: biological process
Evidence codes: ISS sequence or structural similarity

The process whose specific outcome is the progression of the alveolus over time, from its formation to the mature structure. The alveolus is a sac for holding air in the lungs; formed by the terminal dilation of air passageways.

Genes annotated directly (1):
- TCF21 (transcription factor 21): involved in, ISS

Identifier: GO:0048286
Synonyms: alveolarization; alveologenesis
Parent terms: is a animal gross anatomical part developmental process; part of lung development
